Organism: Homo sapiens
Source: Enrichr library DisGeNET
Set type: genes associated with a disease
Resource: https://www.disgenet.org

Genes (19):
- RBM45 (RNA binding motif protein 45)
- LTBR (lymphotoxin beta receptor)
- MT-ATP8 (mitochondrially encoded ATP synthase 8)
- IL33 (interleukin 33)
- SCT (secretin)
- IL10 (interleukin 10)
- CTLA4 (cytotoxic T-lymphocyte associated protein 4)
- SPINK1 (serine peptidase inhibitor Kazal type 1)
- HLA-DRB1 (major histocompatibility complex, class II, DR beta 1)
- PDZK1 (PDZ domain containing 1)
- IFNA1 (interferon alpha 1)
- GSTT1 (glutathione S-transferase theta 1)
- IFNA13 (interferon alpha 13)
- HLA-DOA (major histocompatibility complex, class II, DO alpha)
- LTA (lymphotoxin alpha)
- CFTR (CF transmembrane conductance regulator)
- TNFSF13B (TNF superfamily member 13b)
- PRSS1 (serine protease 1)
- FOXP3 (forkhead box P3)

Set: Autoimmune pancreatitis
